Organism: Gallus gallus
Source: Gene Ontology annotations
Aspect: molecular function
Evidence codes: IBA biological aspect of ancestor; IEA electronic annotation

Genes annotated directly: enables, IEA; IBA (10):
- CCL31
- CCL29
- CCLL33
- CXCL13L3
- IL8L2 (interleukin 8 like 2)
- CCLI8
- CXCL13
- CX3CL1
- CCL30B
- IL8L1 (interleukin 8-like 1)

Genes annotated directly: enables, IEA (14):
- A0A8V0YVQ4
- CXCL13L1
- CXCL8
- CXCL12
- CCL20
- CCL36
- CXCL21
- CCL17
- CXCL14
- CCL30A
- CCL5
- CCL4
- A0A8V0XMR8
- CCL19

GO term: chemokine activity
The function of a family of small chemotactic cytokines; their name is derived from their ability to induce directed chemotaxis in nearby responsive cells. All chemokines possess a number of conserved cysteine residues involved in intramolecular disulfide bond formation. Some chemokines are considered pro-inflammatory and can be induced during an immune response to recruit cells of the immune system to a site of infection, while others are considered homeostatic and are involved in controlling the migration of cells during normal processes of tissue maintenance or development. Chemokines are found in all vertebrates, some viruses and some bacteria.
Identifier: GO:0008009
Parent terms: is a cytokine activity; is a chemokine receptor binding
